Set: SW403
Species: Homo sapiens
Database: Harmonizome dataset DepMap CRISPR Gene Dependency
Link: https://depmap.org/portal/cell_line/ACH-000820
Set type: cell line
Association: gene-cell line associations by sensitivity of cell line to gene knockdown
Measurement: relative cell proliferation

Genes (938):
ADTRP ARSG ACP4 TOLLIP BBX MBNL2 ZNF467 CBX8 SLC67A1 QRFPR DBNDD2 MT3 CALY CX3CR1 PARP12 PGF ADCY7 IQCK GAS6 GH1 AMIGO2 NR4A3 BMP1 C12orf60 PTDSS2
DEFA6 TPST2 GJC2 SERPINB8 EPHA1 TOB2 GPR180 MAGEB1 MAOB TMEM250 IKBIP DUSP23 RGS3 IFFO1 CNOT6 RAB39A DYSF TOM1 LGI2 GP6 ODF2L ZP4 OR52A1 CMKLR2 FMC1
TTPAL FCAR RHOT2 ZNRF1 HS3ST2 DAPP1 HBZ GLTPD2 OR8H3 CDH18 UBL4A S100A3 CCDC33 NWD2 CFAP45 OR5H15 TMEM128 SLC35A4 GRB14 UBE2U LILRB5 DISC1 PLEKHM2 SIK2 TIMD4
ALPK1 PRDM6 RBAK FOXL1 OR52W1 MAMDC4 SLC35D3 ASPG DGKE HOXA5 DNAJC5G CTSD CCDC117 GSE1 RASSF4 LAMA5 STARD8 ECHDC3 KLLN AVPR1B ROR2 ANGPTL6 PABPC3 IL22RA1 MOSPD1
GDF7 MCC RXFP2 TRIM69 PEX16 SRPX2 AREG KRTAP23-1 CORO1A ZNF568 SV2B SRPX METTL25 USP50 GLRA1 AGTRAP KYAT1 DUSP21 ELOVL2 PRSS33 UGT1A7 SLC9A6 NPFFR1 NMB SNAP91
AP1M2 RIMKLA CSNK1G2 FBXO6 SERPINA4 PDE6A PF4V1 NDRG2 DCST2 CRABP2 BOC OR2G2 SPRN GNG11 SI CCL25 ADRB1 SPPL2C SH2D5 NTRK3 ZNRF4 ATP1A4 DSG2 JMJD8 NLRP10
ZNF845 TKTL1 TNRC6A RGS12 ARSF KBTBD13 CHPF CLIP1 LRATD1 TREML1 SLC9D1 RBKS YPEL4 GOLGB1 REG3A TDRD7 CDK16 DCN WNT6 CELA1 THTPA SMIM13 ZIC4 THBD CSNK1G1
ARRB1 DCLK2 CDKL5 DEPP1 KLHDC9 ZXDC AMPH ZP1 DYNLT3 TH TNKS DZIP1L SEC14L3 CDH19 DISP1 TTC38 CRHR1 KIF16B HEYL CDK18 SLC5A9 SLC68A1 HLA-DOB KCND1 CASP14
SFRP1 KRTAP5-5 ANKRD54 HEATR9 VMO1 D2HGDH TRMT61B AUH CFHR2 FAM120AOS ABHD16B CAPG THEM5 BEX1 SCLY ZNF277 MLNR FHOD1 AP3M1 IDH2 SIRT5 SLC22A1 CYP2B6 LAPTM4A STRA8
PTPRO TAX1BP1 ADGRG7 PCCA THOP1 KLK5 UTF1 CDX2 P4HA3 EFCAB3 ST14 SLC16A11 NEUROD6 APOBEC4 CT47B1 URAD SPARC SEZ6L YOD1 SLIT1 CUL7 ZNF691 OR10H4 NLRX1 C1QA
FBXL14 ABCC9 XKRX CLVS2 CHI3L2 PIGM USP33 KLK10 HEPACAM2 SLC10A4 OR2A5 TAC4 TLCD2 VN1R1 CIPC RASL12 TIGD5 TMEM198 WDSUB1 FHL2 TMEM170A TMEM207 OR4K17 BMAL2 HERC5
PMFBP1 SLC38A12 FILIP1L AMBP CHRM2 C6orf120 IFIH1 CPNE8 WASF3 NFATC1 CCDC171 WDR53 PSTPIP1 BTBD9 SETBP1 CA7 LRRC58 ZNF28 PLEKHG4B ZNF660 RNASE10 RPS6KB2 KRTAP19-4 SHOX2 WFDC1
RNF26 HOPX SIGLEC9 CRELD1 SNRPN MON1B KDELR3 RIGI DCST1 SHC4 RNASE7 NRCAM GRIN1 CA13 EYA2 ZNF704 EPCAM LMBRD1 S100PBP ZKSCAN7 GSX2 CYREN SLC2A13 ZNF528 PRSS38
ZBTB46 IFT81 PLAAT2 PRDX6 GPR17 INSIG2 AMPD3 FBN3 SAMD9L MAP10 PLA2G4D IFNA7 DACT2 DLAT SPMIP3 PTGDR2 VPS13C LILRA2 NOSTRIN IL40 XKR6 ZNF689 LMO1 PLA2G1B CZIB
XKR8 NELL1 PLAGL1 ZNF594 ENTPD7 HELZ2 LIMCH1 SCARF1 RAB23 CHODL LBX1 RITA1 RBMS3 ZNF599 MRI1 FMO1 GPR87 RETREG1 PREX2 DENND5B PTCH2 TMEM229B ARHGAP21 OR5T1 DHRS9
P2RY12 RABEP1 NDST1 GRIK5 SLC18A2 NRROS ZBTB4 CRACD CATSPERQ ARHGEF10L MAMSTR PPP6R1 ZDHHC17 ARMCX1 IL1R2 ZNF747 SLC75A1 OR5K1 KRT75 PAM ZFP57 HLA-G SLC46A3 OR5H14 LYLDT1
ALOX5 ATG3 NUDT6 ANGPTL4 ZNF829 CPLX2 RGS7 PCED1B AGL TPGS1 C9orf85 WDR83OS HLA-E ZNF414 FADS2 RBM47 OPTC CD28 MTUS1 AKIP1 TMEM187 SLC48A1 SNCA VSIG8 SIX1
TRAK2 GRPR OR6V1 OR9Q1 FAM24B NUMBL SEC24B CCK WDR54 PATE3 IRX5 COL27A1 DDX50 TOR1AIP1 HPS5 CCDC28B NIPA2 TMEM178A SERINC1 KIAA1210 GLT1D1 CSRP2 AVPR1A HSD11B1L NUP210
TRMT10B SMTN UQCC4 ACTR3C DST KLHDC1 DCLRE1A GLIS2 GPR137 CREB3L4 HCFC2 TRAT1 FAXDC2 MEGF6 CRY1 FRZB ATPAF1 PCDHGA4 CLEC9A TBC1D2B SLITRK5 CLEC3A GIGYF1 HHAT CHRNA6
TWF2 ACRV1 SPEM2 ARHGEF37 ZBTB20 CHST14 EPN2 NEUROG3 RNF166 JPH3 IQCF2 GADD45G PVR NAP1L4 PLGRKT ABHD3 FGD3 FKBP1B APPBP2 NKX2-5 TEX47 DHRS7B TTC22 GPR50 SLC41A1
CALHM1 TPST1 PSG5 FSHB FLRT1 OR4C13 CNTNAP4 TMEM35B GPHA2 MOB3C KRTAP22-1 SLITRK6 ZSCAN29 KNG1 ANXA6 CES3 HERC3 ZNF222 RHBDL1 QTRT1 SLC38A10 TMEM185B CCN2 TM4SF19 MKLN1
NHLRC1 CYTH2 ZNF135 GSX1 CCDC9B STKLD1 CDX4 XKR4 SSTR3 GRIA3 GAST CA5B GLUD1 TXNRD2 CPLANE1 PHC1 PRKCZ ZNF581 FBXO3 SLC27A3 IGFL2 OR2M2 UCP2 SDK1 ZNF248
CFD SMIM7 DCHS1 GALNT4 SIVA1 PODXL ELL3 CTF1 MSRB2 RASD1 KLHL22 AKAP14 TMEM52B AP3S2 HSF4 HEPACAM OR4M1 TTBK2 ADGRB1 AGGF1 MAP3K7CL RSPH3 EVC2 BEST4 TSHB
LIN7B LARGE1 FCGR3A GALK1 MARCHF4 LCMT2 SLC38A11 COX8A CLDN1 BNIP3L PPP1R14C MYL6B CSRNP1 FGG RAB11FIP2 TPBG CUX2 SLC19A2 PKNOX1 DLX3 ARFGEF3 KIAA0319L PDK4 KICS2 NTN4
ATXN1 RBP4 SP5 LRP1 DLG3 TTC16 WSCD1 TATDN3 TLN2 ZNF563 OR6T1 TMEM151A CXCL12 FAM177A1 SHISAL2A APOL6 KRT84 TENT5B ASB10 AEN RET RAP2A SLC7A13 GSDMB ACTA1
KLK7 SYNPO OLIG1 PEX7 CCND2 EXOG GJD4 GHDC LRRC47 ATMIN DAG1 OR10A4 SOCS6 ZNF195 NCCRP1 BCL7C GKN2 TMEM231 NAALADL2 OR4K13 POGLUT2 TMEM18 ZNF805 EDDM3B PILRB
PMM1 GAPT FSTL4 PPM1E NWD1 CERKL ITGA7 ZBTB24 TAS2R20 UBE3C PLPPR4 OR51L1 EIF4EBP2 PLCD4 GOLIM4 IFT20 BSPRY LAMC2 ERO1B CCDC50 ANGPTL2 TMEFF2 CACNA1G CCL3L3 TNNI3K
AKR1B15 STK17B OR2G6 NELL2 SOX14 PCDHAC1 HSPA6 TACR2 DLX1 TGFB1 NLRC4 CSKMT MINDY2 ZNF566 SPINK6 LAMP3 PILRA CNTN1 HS6ST3 EPHB6 ANXA1 MMP21 TNFRSF17 TMEM37 GABARAPL1
RMDN3 TANK ZBP1 KIF5B SMIM3 MEX3C PCDHB10 ADCK2 DSP ARHGAP4 CLDND2 ASAH2 NLGN2 C9orf40 H3C3 CDH23 RAP1GAP2 GJA1 SFTPC VAV2 KRTAP4-9 STOM PIK3C2B PGLYRP1 SERPINA6
C1orf116 RAB11A APOA5 MB21D2 GPR32 ISX NTM SORL1 PRUNE2 ATRNL1 RASL10A ARHGDIB HSD17B3 LPL EPM2AIP1 HNF1A GPR12 DHRS7 RASGRF2 TNFSF15 SCNN1B GUCY1A2 OR2Z1 TCEAL2 ECHDC2
NKAIN4 OR2M5 H1-0 MOV10L1 KRTAP13-2 PNOC FOXS1 KIF27 GRK3 DEFB1 SPO11 PCDHB7 PRLR LCORL PLEKHS1 FSCN3 ANKRD33 F2RL3 SPMIP9 CHPT1 SGSM3 RORA ZNF48 BPHL DEFB135
HRK IMMP1L STC2 HOXD13 OR2J2 C11orf91 OR5P2 C10orf90 ADM5 H1-8 BBS7 DRC8 ADCYAP1 ZFAND6 GLRB THUMPD1 TCHH RBP2 SH3TC1 APBA1 FERMT3 NAP1L5 TECRL CCR8 COMMD9
BTN3A1 PTK2B CLUH TESK1 ASIP ETNK2 CAMP CCDC90B SLC36A4 ADGRD1 SLC6A11 TNFRSF11A OR8D1 ALOX5AP AKR1D1 OR6Q1 LAMB3 PDE6D PSME4 DNMT3B NDUFS6 KCTD7 GNRHR TBX20 GALR1
MYO1D TAL1 ZNF99 IQCF3 FKBP1A HTR1A ZNF484 SYT8 MLF2 ZNF347 HAS2 SHB RAD9B BSCL2 IGSF1 MMP11 NANOS2 SP8 STEAP3 PHACTR2 LRRC42 CCL22 SLC26A1 CYBA SLC35E1
XRCC1 AJAP1 UTS2B DENND2D KRTAP1-4 CCSAP JCAD FYCO1 CFAP43 GPR162 CD68 TRIM62 PTCRA SLC19A3 POGK SPIN4 EDN1 EGFLAM METTL26 RWDD2A COL25A1 PHPT1 LRP5 ZBTB45 ERG
APOL3 CRYGA KCNJ10 FZD2 ANXA8 KIF1A HEY2 CROT SLC25A22 DNASE1L3 TIRAP CBX7 GRPEL2 LBHD1 IFI27 ZNF521 FXYD3 SPATA22 ADAD2 MAP3K11 RSPH9 TMEM244 DCAF10 OSM TDRD12
KCNF1 GLIPR1L1 GFPT2 CFB OR2T10 HSPG2 GJB3 CSF3 BOK LECT2 ZFPM2 QNG1 TOR1AIP2 TRPM6 TM6SF2 OR56A3 SERPINF2 ANTKMT MTIF2 ADAMTS8 TLX3 GANC PPP1R21 SLC34A1 SCO1
SELENOV OR5A2 ZNF397 RHOH CFTR DENND2A UPRT TBC1D10C KCNJ6 ENTREP1 FGF17 OR51B6 FBXL7
